Kinase: DAPK3 (death associated protein kinase 3)
Species: Homo sapiens
Database: KEA3, HIPPIE library
Content: binding partners from HIPPIE

Interacting proteins (55):
- AATF (apoptosis antagonizing transcription factor)
- AK3 (adenylate kinase 3)
- AR (androgen receptor)
- ATF4 (activating transcription factor 4)
- CAPZA2 (capping actin protein of muscle Z-line subunit alpha 2)
- CDC14A (cell division cycle 14A)
- CDC37 (cell division cycle 37, HSP90 cochaperone)
- CDK2 (cyclin dependent kinase 2)
- CDKN1A (cyclin dependent kinase inhibitor 1A)
- CEP104 (centrosomal protein 104)
- CEP128 (centrosomal protein 128)
- CHEK2 (checkpoint kinase 2)
- CNTRL (centriolin)
- CSTF3 (cleavage stimulation factor subunit 3)
- DAPK3 (death associated protein kinase 3)
- DAXX (death domain associated protein)
- ENPP3 (ectonucleotide pyrophosphatase/phosphodiesterase 3)
- ESR2 (estrogen receptor 2)
- FLNA (filamin A)
- GPS2 (G protein pathway suppressor 2)
- GRB14 (growth factor receptor bound protein 14)
- GRB2 (growth factor receptor bound protein 2)
- HSP90AA1 (heat shock protein 90 alpha family class A member 1)
- HSP90AB1 (heat shock protein 90 alpha family class B member 1)
- IQGAP1 (IQ motif containing GTPase activating protein 1)
- KIF2B (kinesin family member 2B)
- KLHDC3 (kelch domain containing 3)
- LIMA1 (LIM domain and actin binding 1)
- MDM2 (MDM2 proto-oncogene)
- MEAF6 (MYST/Esa1 associated factor 6)
- MET (MET proto-oncogene, receptor tyrosine kinase)
- MYH9 (myosin heavy chain 9)
- MYL12B (myosin light chain 12B)
- MYO18A (myosin XVIIIA)
- MYO19 (myosin XIX)
- MYO5C (myosin VC)
- NEDD4L (NEDD4 like E3 ubiquitin protein ligase)
- NINL (ninein like)
- NLK (nemo like kinase)
- PAWR (pro-apoptotic WT1 regulator)
- PCM1 (pericentriolar material 1)
- PPP1CB (protein phosphatase 1 catalytic subunit beta)
- PPP1R12A (protein phosphatase 1 regulatory subunit 12A)
- PRKCZ (protein kinase C zeta)
- RAD21 (RAD21 cohesin complex component)
- RHOD (ras homolog family member D)
- RPL34 (ribosomal protein L34)
- STAT3 (signal transducer and activator of transcription 3)
- SYNPO (synaptopodin)
- TCP10L (t-complex 10 like)
- TNFRSF8 (TNF receptor superfamily member 8)
- TP53 (tumor protein p53)
- TSG101 (tumor susceptibility 101)
- UBE2D3 (ubiquitin conjugating enzyme E2 D3)
- ULK1 (unc-51 like autophagy activating kinase 1)
